MOLM-13
Homo sapiens, Harmonizome dataset COSMIC Cell Line Gene Mutation Profiles

Human acute myeloid leukemia cell line; established from the peripheral blood of a 20-year-old man with acute myeloid leukemia AML FAB M5a at relapse in 1995 after initial myelodysplastic syndromes. (BRENDA Tissue and Enzyme Source Ontology, BTO_0004175)

Set type: cell line
Association: gene-cell line associations by mutation of gene in cell line
Measurement: gene mutation by data aggregation

Genes (518):
AARS2, ABCA10, ABCA9, ABCC12, ABCD4, ABHD17B, ABHD6, ACADL, ACOXL, ACP3, ADAM18, ADGRA2, ADH6, ADIG, AFF3, AGAP1, AGK, AGRN, AGTPBP1, AIFM1, AKR1C1, ALMS1, ALPK1, ALX3, AMOTL2,
ANAPC1, ANKMY1, ANKRD42, AP5Z1, ARHGEF11, ARHGEF19, ARHGEF6, ARMC7, ATOSA, ATP12A, ATP6V0A2, ATXN2L, BATF3, BCAR1, BEND7, BIRC6, BPHL, BPIFA1, BRCA2, BTBD7, BTN3A3, C1QTNF6, C1QTNF9B, C1S, CAB39L,
CABIN1, CACNA1C, CACUL1, CAPN5, CBFA2T3, CBL, CBX2, CCDC106, CCDC14, CCDC40, CCDC8, CCDC88A, CCDC88C, CCDC90B, CCNG2, CD248, CD84, CDHR2, CEACAM5, CEBPD, CEL, CEP250, CEP70, CFAP184, CFAP65,
CGN, CHD7, CHRNB1, CHRNB4, CLEC18B, CLTCL1, CMTM4, COG5, COL28A1, COL6A2, COL6A3, COX15, CR1, CSMD3, CSPG4, CTNND1, CUBN, CWH43, CYFIP1, CYP46A1, CYP4A11, CYP8B1, CYSLTR1, DBH, DCHS2,
DCST1, DCST2, DDI2, DDX11, DFFA, DGKI, DHRS7B, DHX33, DHX34, DHX8, DIDO1, DLG5, DLGAP2, DLGAP4, DLK1, DLX2, DMBT1, DMXL2, DNAAF5, DNAH11, DNAH3, DNAH6, DNAH7, DNAH8, DNTT,
DOCK1, DOCK10, DOCK4, DST, DTHD1, DUSP9, DYNC1LI2, EAF2, ECEL1, ECHDC1, EIF4E2, EML2, ENDOU, ENPP6, EPHA7, EPS15L1, ESRP2, ESYT3, EVC2, EVPL, EXD1, F5, FAHD1, FAM120B, FAM13A,
FAM182A, FBXO38, FBXO4, FBXO41, FBXO43, FCGBP, FCHO1, FGD6, FGGY, FIBCD1, FKBP1C, FLG, FLT3, FNBP4, FRG2C, FSCB, FSCN2, FYRD1, FZD6, GAL3ST4, GALNT15, GALNT7, GALNT8, GBGT1, GCLC,
GET3, GH1, GIPR, GLI3, GLRX, GLYATL2, GNAT2, GOLGA8G, GPR162, GRAMD1B, GRIK1, GRIN2A, GSDMC, GSTM3, GTF3C2, GTF3C5, GUCY1B1, GUCY2D, HAUS6, HEATR6, HECTD2, HERC2, HGS, HMGXB3, HNRNPA1,
HOXB13, HPS4, HRC, HRNR, HYDIN, IFFO1, IFNGR2, IGHV1OR21-1, IGSF22, IL18RAP, IL34, IMMT, INA, INO80, INPP5D, ITPR3, IZUMO4, JMJD7-PLA2G4B, KATNB1, KIAA1614, KIAA1671, KIF26A, KIR3DL1, KIRREL3, KMT2A,
KMT2C, KPTN, KRT19, KRTAP10-2, KRTAP10-7, KRTAP4-8, LAMA1, LARP4, LCT, LGALS9C, LIN7C, LMTK2, LRRC37A2, LRRC8E, LSS, MAGED1, MAN2C1, MAP1A, MAP9, MARCHF8, MAST4, MATN1, MCRS1, MELTF, METTL17,
MIIP, MINPP1, MLST8, MLXIP, MME, MMP20, MRM3, MRPL52, MSH2, MTA3, MTOR, MTPAP, MUC4, MXRA5, MYBBP1A, MYH14, MYH8, MYLK, MYO15A, MYO16, MYO9B, NACA, NAXE, NCAPG, NCOA3,
NDRG4, NEB, NEK5, NEK7, NF1, NID2, NLRC5, NLRP1, NLRP4, NME4, NMI, NOD1, NOTCH1, NOTCH2NLA, NOTCH4, NPPC, NR2C1, NRDC, NUDT19, NUP210, NXNL2, NXPE4, OAS3, OBSCN, OPA3,
OPLAH, OR10A6, OR1S2, OR2A4, OR2M3, OR52A4P, OR6C75, OR8D2, OR8I2, OSGEPL1, OTOG, PALM3, PAOX, PCDHA3, PCDHA8, PCDHB12, PCDHB18P, PCDHG@, PCDHGA2, PDE4B, PDGFB, PEAR1, PFKP, PGAP6, PHKG2,
PI4K2B, PIEZO2, PIF1, PIGG, PIK3C2G, PIK3CB, PITPNB, PKD1L2, PKN1, PKP2, PKP4, PLEC, PLEKHG7, PLEKHM1, PLIN5, PLSCR1, PLXNA2, PML, PODXL, POGLUT2, POLE2, POM121, PPEF2, PPIL3, PPP1R12C,
PPP2R5D, PRAME, PRKG1, PRRC1, PRSS22, PSG6, PSMD13, PTPRB, PXDN, RAD18, RANBP10, RANGRF, RAPGEF4, RASAL2, RBM4, RECK, RECQL5, ROBO2, RORA, RRP9, RUFY2, RXFP2, SAC3D1, SACK1C, SARM1,
SBDS, SBF1, SCN2A, SEMA3B, SERPINA4, SERPINB3, SERPINB6, SETD1A, SETD6, SEZ6, SHMT2, SI, SIGLEC9, SIRT2, SLC17A3, SLC17A5, SLC18A1, SLC22A11, SLC22A14, SLC25A31, SLC26A11, SLC2A5, SLC30A5, SLC35F5, SLC38A10,
SLC47A2, SLC4A11, SLIT2, SMARCD1, SMG1, SNX21, SPICE1, SPRR2F, STAG3L4, STAT1, STX6, SULF2, SUPV3L1, SYNE1, SYNE3, SYT3, TAOK2, TAS1R2, TBC1D10A, TBC1D12, TBKBP1, TBX5, TCAF1, TCTN2, TDRD12,
TECTA, TENM4, TENT4B, TERF2IP, TEX15, TFR2, TGFBRAP1, TGS1, THAP7, TIMD4, TMC4, TMED2, TMEM174, TMEM26, TMEM52B, TNFRSF13B, TNFRSF9, TNK1, TNS1, TOE1, TOGARAM2, TOR1A, TPPP3, TRAF1, TRAF3,
TRAPPC8, TRIB3, TRIM16L, TRIM38, TRIM50, TRIOBP, TRPM2, TRPM6, TSPAN11, TSPAN13, TTC27, TTLL3, TTN, TUBB8, TUT1, UACA, UBASH3B, UGT1A4, UNC5CL, UNC5D, UNK, UQCRC1, USP22, USP28, USP37,
USP5, UTP25, UTS2R, VASN, VAV2, VCAN, VEGFB, VEZT, VPS39, VPS45, VSTM2B, VWA5B2, WDR11, WDR91, WHR1, XRCC5, ZC2HC1C, ZFX, ZMYND15, ZNF107, ZNF138, ZNF284, ZNF324B, ZNF367, ZNF432,
ZNF532, ZNF534, ZNF562, ZNF571, ZNF594, ZNF608, ZNF616, ZNF678, ZNF704, ZNF711, ZNF788P, ZNF844, ZNF860, ZNF875, ZNG1A, ZPLD1, ZSWIM1, ZSWIM7
